Organism: Homo sapiens
Source: Harmonizome dataset HMDB Metabolites of Enzymes
Set type: metabolite
Association: protein-metabolite associations by manual literature curation
Measurement: association by literature curation

Genes (34):
- APOA1 (apolipoprotein A1)
- APOA4 (apolipoprotein A4)
- APOA5 (apolipoprotein A5)
- APOB (apolipoprotein B)
- APOC3 (apolipoprotein C3)
- APOE (apolipoprotein E)
- CD36 (CD36 molecule (CD36 blood group))
- CEL (carboxyl ester lipase)
- CES1 (carboxylesterase 1)
- CETP (cholesteryl ester transfer protein)
- CPT1A (carnitine palmitoyltransferase 1A)
- CPT1B (carnitine palmitoyltransferase 1B)
- CPT2 (carnitine palmitoyltransferase 2)
- DGAT1 (diacylglycerol O-acyltransferase 1)
- DGAT2 (diacylglycerol O-acyltransferase 2)
- LIPA (lipase A, lysosomal acid type)
- LIPC (lipase C, hepatic type)
- LIPE (lipase E, hormone sensitive type)
- LIPF (lipase F, gastric type)
- LIPG (lipase G, endothelial type)
- LPL (lipoprotein lipase)
- MGLL (monoglyceride lipase)
- MOGAT1 (monoacylglycerol O-acyltransferase 1)
- MOGAT2 (monoacylglycerol O-acyltransferase 2)
- MOGAT3 (monoacylglycerol O-acyltransferase 3)
- MTTP (microsomal triglyceride transfer protein)
- P4HB (prolyl 4-hydroxylase subunit beta)
- PLB1 (phospholipase B1)
- PNLIP (pancreatic lipase)
- PNLIPRP1 (pancreatic lipase related protein 1)
- PNLIPRP2 (pancreatic lipase related protein 2 (gene/pseudogene))
- PNPLA3 (patatin like domain 3, 1-acylglycerol-3-phosphate O-acyltransferase)
- PNPLA4 (patatin like domain 4, phospholipase and triacylglycerol lipase)
- SLC27A1 (solute carrier family 27 member 1)

Gene set: TG(20:0/18:1(11Z)/24:1(15Z))
Link: http://www.hmdb.ca/metabolites/HMDB45721
